Organism: Xenopus laevis
Source: Alliance of Genome Resources disease annotations
Evidence codes: IEA electronic annotation

Associated genes (1):
- vapb.S (VAMP (vesicle-associated membrane protein)-associated protein B and C S homeolog): implicated via orthology, IEA based on VAPB (Hsa)

Disease: amyotrophic lateral sclerosis type 8
An amyotrophic lateral sclerosis that has material basis in mutation in the VAPB gene on chromosome 20.
Identifier: DOID:0050752
Synonyms: ALS8; amyotrophic lateral sclerosis 8
Parent terms: is a amyotrophic lateral sclerosis
